Organism: Gallus gallus
Source: miRDB v6.0
Method: targets predicted by MirTarget, scored from 50 to 100; a score above 80 is most likely real

Predicted targets, score 80 to 90 (4):
- FRYL (FRY like transcription coactivator)
- LRCH1 (leucine rich repeats and calponin homology domain containing 1)
- PPM1J (protein phosphatase, Mg2+/Mn2+ dependent 1J)
- DYNC1I1 (dynein cytoplasmic 1 intermediate chain 1)

Predicted targets, score 90 to 100 (3):
BEST1, PDE7A, RAP1GAP2

Transcript models since retired from RefSeq, score 80 or more (7):
- XM_015295815
- XM_015295816
- XM_015295817
- XM_015295818
- XM_015295819
- XM_015295820
- XM_015295821

microRNA: gga-miR-12288-3p
